Organism: Mus musculus
Source: miEAA, miRWalk GO mature

microRNAs (3):
mmu-miR-24-3p mmu-miR-181a-5p mmu-miR-15a-5p

microRNA set: GO0031957 very long chain fatty acid coa ligase activity
